autosomal recessive osteopetrosis 4
Homo sapiens, GenCC gene-disease validity submissions

Identifier: MONDO:0012676

Genes (1):
- CLCN7 (Cl-/H+ antiporter 7): definitive (autosomal recessive, Ambry Genetics); definitive (autosomal recessive, ClinGen) PMID:11207362 PMID:11741829; strong (autosomal recessive, Genomics England PanelApp); strong (autosomal recessive, Labcorp Genetics (formerly Invitae)) PMID:11207362 PMID:14584882; 1 more
